Regulator: mmu-miR-615-3p
Species: Mus musculus
Database: RegNetwork

Targets (134):
- 1700008O03Rik (RIKEN cDNA 1700008O03 gene)
- 1700016H13Rik (RIKEN cDNA 1700016H13 gene)
- 2010003K11Rik (RIKEN cDNA 2010003K11 gene)
- 2410022M11Rik (RIKEN cDNA 2410022M11 gene)
- 4931414P19Rik (RIKEN cDNA 4931414P19 gene)
- 5930403N24Rik (RIKEN cDNA 5930403N24 gene)
- Abcf2 (ATP-binding cassette, sub-family F member 2)
- Abcg4 (ATP binding cassette subfamily G member 4)
- Acd (adrenocortical dysplasia)
- Adgrl1 (adhesion G protein-coupled receptor L1)
- Akna (AT-hook transcription factor)
- Ank1 (ankyrin 1, erythroid)
- Arhgef9 (CDC42 guanine nucleotide exchange factor 9)
- Atf6b (activating transcription factor 6 beta)
- Atxn1l (ataxin 1-like)
- Atxn7l3 (ataxin 7-like 3)
- Batf3 (basic leucine zipper transcription factor, ATF-like 3)
- BC048644 (cDNA sequence BC048644)
- Brinp2 (bone morphogenic protein/retinoic acid inducible neural-specific 2)
- Cdc25a (cell division cycle 25A)
- Celf2 (CUGBP, Elav-like family member 2)
- Celf3 (CUGBP, Elav-like family member 3)
- Cideb (cell death-inducing DNA fragmentation factor, alpha subunit-like effector B)
- Cnn1 (calponin 1)
- Cracd (capping protein inhibiting regulator of actin)
- Crtac1 (cartilage acidic protein 1)
- Csnk2a2 (casein kinase 2, alpha prime polypeptide)
- Cyp4f15 (cytochrome P450, family 4, subfamily f, polypeptide 15)
- Dock3 (dedicator of cyto-kinesis 3)
- Dot1l (DOT1 like histone lysine methyltransferase)
- Dpagt1 (dolichyl-phosphate N-acetylglucosaminephosphotransferase 1)
- E4f1 (E4F transcription factor 1)
- Emx2 (empty spiracles homeobox 2)
- Etv5 (ets variant 5)
- Fap (fibroblast activation protein)
- Fbxo38 (F-box protein 38)
- Fbxo41 (F-box protein 41)
- Fbxo44 (F-box protein 44)
- Fbxw17 (F-box and WD-40 domain protein 17)
- Fchsd1 (FCH and double SH3 domains 1)
- Foxd2 (forkhead box D2)
- Foxp3 (forkhead box P3)
- Fubp1 (far upstream element (FUSE) binding protein 1)
- Gcc1 (golgi coiled coil 1)
- Gle1 (GLE1 RNA export mediator)
- Gtf2a1l (general transcription factor IIA, 1-like)
- Gtpbp2 (GTP binding protein 2)
- Gtpbp3 (GTP binding protein 3)
- Hic1 (hypermethylated in cancer 1)
- Hoxb4 (homeobox B4)
- Hpcal1 (hippocalcin-like 1)
- Hpcal4 (hippocalcin-like 4)
- Hrh3 (histamine receptor H3)
- Hs3st1 (heparan sulfate (glucosamine) 3-O-sulfotransferase 1)
- Hspg2 (perlecan (heparan sulfate proteoglycan 2))
- Hvcn1 (hydrogen voltage-gated channel 1)
- Hycc1 (hyccin PI4KA lipid kinase complex subunit 1)
- Il21r (interleukin 21 receptor)
- Ip6k1 (inositol hexaphosphate kinase 1)
- Itsn1 (intersectin 1 (SH3 domain protein 1A))
- Jph3 (junctophilin 3)
- Katnip (katanin interacting protein)
- Kcnh2 (potassium voltage-gated channel, subfamily H (eag-related), member 2)
- Kcnj10 (potassium inwardly-rectifying channel, subfamily J, member 10)
- Lbp (lipopolysaccharide binding protein)
- Lcor (ligand dependent nuclear receptor corepressor)
- Lingo1 (leucine rich repeat and Ig domain containing 1)
- Lrp10 (low-density lipoprotein receptor-related protein 10)
- Lrrc73 (leucine rich repeat containing 73)
- Map3k11 (mitogen-activated protein kinase kinase kinase 11)
- Mapt (microtubule-associated protein tau)
- Med1 (mediator complex subunit 1)
- Mink1 (misshapen-like kinase 1 (zebrafish))
- Mmrn2 (multimerin 2)
- Mthfr (methylenetetrahydrofolate reductase)
- Mtmr4 (myotubularin related protein 4)
- Mypop (Myb-related transcription factor, partner of profilin)
- Ncdn (neurochondrin)
- Neurl1b (neuralized E3 ubiquitin protein ligase 1B)
- Nfxl1 (nuclear transcription factor, X-box binding-like 1)
- Noazfp (nucleolar atypical zinc finger)
- Nr1i3 (nuclear receptor subfamily 1, group I, member 3)
- Nsd1 (nuclear receptor-binding SET-domain protein 1)
- Pde6h (phosphodiesterase 6H, cGMP-specific, cone, gamma)
- Pgm5 (phosphoglucomutase 5)
- Pick1 (protein interacting with C kinase 1)
- Plagl2 (pleiomorphic adenoma gene-like 2)
- Ppp2r5d (protein phosphatase 2, regulatory subunit B', delta)
- Ptdss1 (phosphatidylserine synthase 1)
- Rab13 (RAB13, member RAS oncogene family)
- Rab31 (RAB31, member RAS oncogene family)
- Rab3il1 (RAB3A interacting protein (rabin3)-like 1)
- Ramp3 (receptor (calcitonin) activity modifying protein 3)
- Rara (retinoic acid receptor, alpha)
- Rell2 (RELT-like 2)
- Retreg3 (reticulophagy regulator family member 3)
- Rnd1 (Rho family GTPase 1)
- Rtl3 (retrotransposon Gag like 3)
- Rusc2 (RUN and SH3 domain containing 2)
- Scamp1 (secretory carrier membrane protein 1)
- Scd4 (stearoyl-coenzyme A desaturase 4)
- Sec16b (SEC16 homolog B, endoplasmic reticulum export factor)
- Shank3 (SH3 and multiple ankyrin repeat domains 3)
- Shroom1 (shroom family member 1)
- Slc25a20 (solute carrier family 25 (mitochondrial carnitine/acylcarnitine translocase), member 20)
- Slc2a1 (solute carrier family 2 (facilitated glucose transporter), member 1)
- Slc32a1 (solute carrier family 32 (GABA vesicular transporter), member 1)
- Slc6a19os (solute carrier family 6 (neurotransmitter transporter), member 19, opposite strand)
- Slpi (secretory leukocyte peptidase inhibitor)
- Smad3 (SMAD family member 3)
- Smarcd2 (SWI/SNF related BAF chromatin remodeling complex subunit D2)
- Smim45 (small integral membrane protein 45)
- Spaca3 (sperm acrosome associated 3)
- Speg (SPEG complex locus)
- Spryd4 (SPRY domain containing 4)
- Sv2a (synaptic vesicle glycoprotein 2a)
- Szrd1 (SUZ RNA binding domain containing 1)
- Tcp11 (t-complex protein 11)
- Tedc1 (tubulin epsilon and delta complex 1)
- Terf2 (telomeric repeat binding factor 2)
- Thap12 (THAP domain containing 12)
- Tlk2 (tousled-like kinase 2 (Arabidopsis))
- Tmem40 (transmembrane protein 40)
- Tob1 (transducer of ErbB-2.1)
- Trappc6a (trafficking protein particle complex 6A)
- Trim8 (tripartite motif-containing 8)
- Tsks (testis-specific serine kinase substrate)
- Txnip (thioredoxin interacting protein)
- Txnrd3 (thioredoxin reductase 3)
- Unc13b (unc-13 homolog B)
- Vipas39 (VPS33B interacting protein, apical-basolateral polarity regulator, spe-39 homolog)
- Vsig8 (V-set and immunoglobulin domain containing 8)
- Yipf3 (Yip1 domain family, member 3)
- Ywhag (tyrosine 3-monooxygenase/tryptophan 5-monooxygenase activation protein, gamma polypeptide)
